Organism: Xenopus tropicalis
Source: Gene Ontology annotations
Aspect: biological process
Evidence codes: IBA biological aspect of ancestor

Genes annotated directly (1):
- LOC116408860: involved in, IBA

GO term: negative regulation of receptor recycling
Any process that stops, prevents, or reduces the rate of receptor recycling.
Identifier: GO:0001920
Synonyms: down regulation of receptor recycling; down-regulation of receptor recycling; downregulation of receptor recycling
Parent terms: is a regulation of receptor recycling; is a negative regulation of macromolecule metabolic process; is a negative regulation of signaling
Regulates: negatively regulates receptor recycling
